Organism: Homo sapiens
Source: Enrichr library Jensen TISSUES (part 1 of 2)
Set type: genes or proteins expressed in a tissue or cell type
Resource: http://tissues.jensenlab.org/

Genes (4936):
61E3, A1CF, A2M, AACS, AADAT, AAR2, AARS1, AARS2, AASDHPPT, AATF, ABAT, ABCA13, ABCA5, ABCB9, ABCC1, ABCC10, ABCD3, ABCD4, ABCE1, ABCF1, ABHD11, ABHD14B, ABHD17A, ABHD18, ABHD3,
ABI1, ABI3BP, ABITRAM, ABLIM1, ABR, ABRACL, ABTB1, AC026703, AC115618, ACAA1, ACAA2, ACACA, ACADM, ACADS, ACADVL, ACAP1, ACAP2, ACAT1, ACAT2, ACIN1, ACLY, ACOT7, ACOT8, ACP1, ACSL1,
ACSL3, ACSL4, ACSL5, ACTA2, ACTL6B, ACTL8, ACTN1, ACTN2, ACTR10, ACTR1A, ACTR1B, ACTR2, ACTR3, ACTR3B, ACTR6, ACVR1B, ACVR2A, ACYP1, ACYP2, ADAM10, ADAM22, ADAM32, ADAM9, ADAMTS15, ADAMTS18,
ADAMTS19, ADAMTS3, ADAMTSL3, ADAMTSL4, ADAR, ADCK2, ADCK5, ADCY1, ADCY3, ADCY5, ADD1, ADD2, ADD3, ADGRB2, ADGRB3, ADGRF5, ADGRG1, ADGRL1, ADGRL2, ADGRL3, ADH4, ADH5, ADIPOR1, ADIPOR2, ADM,
ADNP, ADO, ADPGK, ADRA2A, ADRA2C, ADRM1, ADSL, ADSS2, AEBP1, AEBP2, AFF4, AFG2A, AFTPH, AGAP3, AGL, AGO2, AGPAT1, AGPAT3, AGPAT5, AGR3, AGRN, AGT, AGTPBP1, AGXT2, AHCTF1,
AHCY, AHCYL1, AHSA1, AHSA2P, AIDA, AIG1, AIMP1, AIP, AK1, AK2, AK5, AK7, AKAP11, AKAP12, AKAP13, AKAP17A, AKAP7, AKAP8, AKAP8L, AKIP1, AKIRIN1, AKIRIN2, AKR1A1, AKR1B1, AKR1E2,
AKT1, AKT3, AKTIP, ALAS1, ALCAM, ALDH18A1, ALDH2, ALDH3A2, ALDH6A1, ALDH9A1, ALDOC, ALG5, ALK, ALKBH5, ALS2CL, AMD1, AMMECR1, AMN, AMOTL2, AMPD2, AMPH, AMT, AMZ2, ANAPC1, ANAPC11,
ANAPC13, ANAPC15, ANAPC5, ANAPC7, ANGEL1, ANK2, ANK3, ANKAR, ANKMY2, ANKRA2, ANKRD10, ANKRD11, ANKRD13C, ANKRD16, ANKRD17, ANKRD20A1, ANKRD24, ANKRD27, ANKRD28, ANKRD30B, ANKRD31, ANKRD35, ANKRD36BP1, ANKRD42, ANKRD46,
ANKRD6, ANKS1A, ANO8, ANOS1, ANP32A, ANP32B, ANP32E, ANXA11, ANXA5, ANXA6, ANXA7, AP1B1, AP1S3, AP2A1, AP2B1, AP2M1, AP2S1, AP3B1, AP3B2, AP3D1, AP3S1, AP5M1, APBA2, APBB1, APC,
APC2, APEX1, API5, APLP1, APLP2, APMAP, APOC2, APOD, APOE, APOL1, APOL2, APOO, APP, APRT, ARB2A, ARCN1, ARF1, ARF3, ARF4, ARF5, ARFGAP1, ARFGAP3, ARFGEF1, ARFGEF3, ARFIP2,
ARFRP1, ARGLU1, ARHGAP1, ARHGAP10, ARHGAP17, ARHGAP18, ARHGAP21, ARHGAP22, ARHGAP33, ARHGAP35, ARHGAP4, ARHGAP42, ARHGAP45, ARHGAP5, ARHGEF1, ARHGEF10L, ARHGEF12, ARHGEF17, ARHGEF18, ARHGEF2, ARHGEF25, ARHGEF3, ARHGEF4, ARHGEF6, ARHGEF9,
ARID1A, ARID5B, ARK2C, ARK2N, ARL13A, ARL2BP, ARL3, ARL4C, ARL4D, ARL5A, ARL6IP1, ARL6IP4, ARL6IP5, ARL8B, ARMC1, ARMC5, ARMC6, ARMCX1, ARMCX2, ARMCX3, ARMCX6, ARNT2, ARPC1A, ARPC2, ARPC3,
ARPC4, ARPC5, ARPP19, ARPP21, ARRDC1, ARRDC1-AS1, ARSG, ARSK, ARTN, ARV1, ARVCF, AS3MT, ASAH1, ASAP1, ASAP2, ASAP3, ASB8, ASCL1, ASH2L, ASIC1, ASIC4, ASL, ASMTL, ASNS, ASNSD1,
ASPH, ASPHD1, ASRGL1, ASS1, ASTE1, ASTN1, ASXL1, ASXL2, ATAT1, ATF2, ATF4, ATG12, ATG13, ATG2A, ATG3, ATG4C, ATG4D, ATG9A, ATIC, ATMIN, ATOH8, ATOSA, ATOSB, ATOX1, ATP11B,
ATP13A1, ATP13A2, ATP13A3, ATP13A4, ATP1A1-AS1, ATP1A2, ATP1A3, ATP1B2, ATP1B3, ATP2A2, ATP2B1, ATP2B2, ATP2B4, ATP2C1, ATP5F1A, ATP5F1B, ATP5F1D, ATP5F1E, ATP5IF1, ATP5MC2, ATP5MC3, ATP5MF, ATP5MG, ATP5MJ, ATP5MK,
ATP5PB, ATP5PD, ATP5PF, ATP5PO, ATP6AP1, ATP6AP2, ATP6V0A1, ATP6V0B, ATP6V0C, ATP6V0D1, ATP6V0E1, ATP6V0E2, ATP6V1A, ATP6V1B2, ATP6V1D, ATP6V1F, ATP6V1G1, ATP6V1G2, ATP6V1H, ATP8A1, ATP8A2, ATP8B4, ATP9A, ATPAF1, ATRN,
ATRNL1, ATRX, ATXN1, ATXN10, ATXN2L, ATXN7L3, AUP1, AUTS2, AVEN, AVPI1, AWAT1, AZGP1, AZIN1, AZIN2, B2M, B3GAT1, B3GAT2, B3GLCT, B3GNT1, B3GNT4, B4GALT2, B4GALT4, B4GALT5, BAALC, BABAM1,
BACE1, BACH2, BAG1, BAG6, BAHD1, BAIAP2, BANF1, BAP1, BASP1, BAZ1B, BAZ2A, BAZ2B, BBC3, BBLN, BBS1, BBS2, BCAN, BCAP31, BCAS2, BCAT2, BCL11A, BCL2L1, BCL6, BCL7C, BCLAF1,
BCOR, BCR, BECN1, BEGAIN, BEND5, BEX1, BEX3, BEX4, BICRA, BID, BIN1, BIRC2, BIRC6, BIVM, BLCAP, BLOC1S1, BLOC1S6, BLTP1, BLTP2, BLTP3B, BMAL1, BMERB1, BMI1, BMP6, BNC2,
BNIP2, BNIP3, BNIP3L, BOC, BOK, BPHL, BPTF, BRD2, BRD3, BRD4, BRD7, BRD8, BRD9, BRI3, BRINP1, BRMS1L, BROX, BRPF1, BRWD3, BSDC1, BSG, BTAF1, BTBD1, BTBD10, BTBD2,
BTBD6, BTBD8, BTF3L4, BTG1, BTG2, BTN3A1, BTNL3, BUB3, BUD31, BZW1, BZW2, C11ORF48, C11orf58, C11orf68, C12orf57, C12orf76, C14orf132, C14orf39, C15orf61, C16orf78, C19orf53, C1D, C1orf115, C1orf122, C1orf198,
C1orf21, C1orf216, C1orf35, C1orf52, C1orf56, C1orf87, C1QBP, C1QL1, C1QTNF4, C1QTNF6, C2CD2L, C2CD5, C2orf42, C2orf69, C3orf18, C5orf15, C5orf24, C6orf62, C8orf33, C9orf85, CA11, CA14, CA2, CAB39, CABIN1,
CACNA1A, CACNA1G, CACNA2D2, CACNA2D3, CACNB3, CACYBP, CADM1, CAGE1, CALB2, CALCOCO1, CALCOCO2, CALM1, CALM2, CALM3, CALR, CALU, CALY, CAMK2G, CAMK2N1, CAMK2N2, CAMKK2, CAMKV, CAMLG, CAMSAP1, CAMSAP2,
CAMTA1, CAND1, CANT1, CANX, CAP1, CAP2, CAPN1, CAPN12, CAPN2, CAPNS1, CAPRIN1, CAPRIN2, CAPS2, CAPZA2, CAPZB, CARHSP1, CARM1, CARMIL2, CARMIL3, CARS1, CASC3, CASD1, CASK, CASP3, CASP8,
CASP9, CASTOR3P, CAT, CATSPERZ, CBFB, CBR1, CBX1, CBX2, CBX3, CBX5, CBX6, CBX7, CC2D1A, CCAR1, CCDC110, CCDC117, CCDC120, CCDC125, CCDC136, CCDC148, CCDC157, CCDC18, CCDC186, CCDC25, CCDC28A,
CCDC28B, CCDC47, CCDC50, CCDC62, CCDC71, CCDC73, CCDC8, CCDC83, CCDC85A, CCDC85B, CCDC9, CCDC90B, CCDC92, CCER1, CCK, CCL2, CCNC, CCND2, CCND3, CCNDBP1, CCNG1, CCNG2, CCNH, CCNI, CCNL1,
CCNP, CCNY, CCP110, CCS, CCT2, CCT3, CCT4, CCT5, CCT6A, CCT7, CCT8, CD109, CD151, CD164, CD200, CD2BP2, CD302, CD46, CD47, CD53, CD59, CD6, CD63, CD72, CD81,
CD83, CD99, CD99L2, CDAN1, CDC123, CDC14B, CDC16, CDC40, CDC42, CDC42BPA, CDC42SE2, CDC50A, CDH10, CDH13, CDH2, CDHR3, CDIPT, CDK10, CDK11A, CDK14, CDK16, CDK17, CDK19, CDK2AP1, CDK2AP2,
CDK5, CDK5RAP3, CDKN1A, CDKN1B, CDO1, CDRT15, CDV3, CEACAM19, CEBPB, CEBPD, CELF1, CELF2, CELF3, CELF4, CELSR2, CELSR3, CENPB, CENPBD1P, CENPH, CENPK, CENPL, CENPS-CORT, CENPV, CEP104, CEP128,
CEP15, CEP170, CEP19, CEP20, CEP57L1, CEP68, CEP83, CEP85L, CERKL, CERS6, CES2, CETN2, CETN3, CFAP20, CFAP206, CFAP298, CFAP300, CFAP36, CFAP410, CFAP43, CFAP45, CFAP53, CFAP58, CFAP97D1, CFB,
CFDP1, CGAS, CGGBP1, CHAC2, CHCHD3, CHCT1, CHD3, CHD4, CHD5, CHD8, CHD9, CHERP, CHFR, CHGA, CHGB, CHI3L1, CHID1, CHL1, CHLSN, CHMP1A, CHMP2B, CHMP3, CHMP4A, CHMP4B, CHMP5,
CHMP7, CHN1, CHN2, CHORDC1, CHP1, CHPF, CHPF2, CHPT1, CHRDL1, CHRNB2, CHST1, CHST10, CHST15, CHST2, CHST8, CHST9, CHTOP, CHUK, CIAO2A, CIAO2B, CIAPIN1, CIC, CIDEB, CILK1, CIMIP2A,
CIMIP2C, CIRBP, CISD1, CITED2, CIZ1, CKAP4, CKAP5, CKB, CKMT1A, CKMT1B, CKS2, CLASP1, CLASP2, CLASRP, CLCN3, CLCN7, CLDN15, CLDN5, CLDND1, CLEC18C, CLEC3B, CLEC4F, CLIC4, CLINT1, CLIP1,
CLIP2, CLIP3, CLK1, CLK2, CLK3, CLK4, CLNK, CLNS1A, CLSTN1, CLSTN3, CLTA, CLTC, CLTRN, CLU, CLUH, CMAS, CMC2, CMPK1, CMPK2, CMTR1, CNBP, CNDP2, CNGB3, CNIH1, CNIH2,
CNIH4, CNN3, CNOT1, CNOT2, CNOT7, CNOT8, CNOT9, CNP, CNPPD1, CNPY2, CNPY3, CNPY4, CNR1, CNRIP1, CNST, CNTN1, CNTN4, CNTNAP1, CNTRL, COA4, COASY, COG1, COG6, COG8, COL11A2,
COL16A1, COL1A2, COL24A1, COL27A1, COL28A1, COL3A1, COL4A1, COL4A2, COL6A1, COLGALT1, COLGALT2, COMMD2, COMMD3, COMMD4, COMMD7, COMMD8, COMMD9, COMP, COPA, COPB1, COPB2, COPE, COPG1, COPRS, COPS2,
COPS3, COPS4, COPS5, COPS6, COPS7A, COPS8, COPS9, COPZ1, COQ5, COQ9, CORO1C, CORO7-PAM16, COTL1, COX14, COX4I1, COX5A, COX5B, COX6A1, COX6B1, COX6C, COX7A2, COX7A2L, COX7B, COX7C, COX8A,
COXFA4, CPAP, CPE, CPN2, CPNE1, CPNE3, CPSF7, CPT1A, CPT1B, CPTP, CRACDL, CRAT, CRBN, CRCP, CREB3L1, CREB3L2, CREB3L3, CREBBP, CREBL2, CREG1, CRELD2, CRH, CRIM1, CRIP1, CRIP2,
CRK, CRLF3, CRMP1, CROT, CRTAC1, CRTC3, CRY1, CRY2, CRYAB, CRYGD, CRYL1, CRYM, CS, CSAD, CSDE1, CSE1L, CSF1, CSGALNACT1, CSGALNACT2, CSK, CSMD3, CSN2, CSNK1A1, CSNK1D, CSNK1E,
CSNK1G2, CSNK2A1, CSNK2B, CSPG5, CSPP1, CSRNP1, CSRP1, CSRP2, CST3, CSTB, CSTF2, CSTF3, CSTPP1, CTBP1, CTBP2, CTCF, CTDNEP1, CTDSP1, CTDSP2, CTIF, CTNNA1, CTNNA2, CTNNB1, CTNNBIP1, CTNNBL1,
CTNND1, CTNND2, CTR9, CTSA, CTSB, CTSD, CTSF, CTSH, CTSL, CTTN, CUBN, CUEDC2, CUL1, CUL3, CUL5, CUTA, CUX1, CUX2, CWC22, CXADR, CXCL10, CXCL14, CXCL8, CXCR4, CXXC1,
CXXC4, CYB561D1, CYB5R3, CYB5R5, CYBC1, CYC1, CYCS, CYFIP1, CYFIP2, CYGB, CYP26A1, CYP2A13, CYP2A7, CYP4F12, CYP51A1, CYRIA, CYRIB, CYSLTR2, CYSTM1, CYTH1, CYTH2, CZIB, DAAM1, DAB1, DACH1,
DACT1, DAD1, DAG1, DALRD3, DAP3, DAPK1, DARS1, DAW1, DAZAP1, DAZAP2, DCAF4L1, DCAF6, DCAF7, DCBLD1, DCDC2, DCHS1, DCK, DCLK1, DCLK3, DCN, DCP2, DCTN1, DCTN2, DCTN3, DCTN5,
DCTN6, DCTPP1, DCX, DDAH1, DDB1, DDB2, DDHD1, DDHD2, DDIT3, DDIT4, DDOST, DDR1, DDRGK1, DDX1, DDX17, DDX18, DDX19B, DDX21, DDX23, DDX24, DDX39B, DDX3X, DDX3Y, DDX41, DDX42,
DDX46, DDX47, DDX49, DDX5, DDX50, DDX53, DDX54, DDX55, DDX56, DDX59, DEAF1, DECR2, DEGS1, DEK, DELE1, DENND10, DENND4B, DENND5A, DENR, DERL2, DEUP1, DFFA, DGAT2L6, DGCR2, DGCR6,
DGKD, DGKE, DGUOK, DHFR, DHRS1, DHRS3, DHRS4, DHRS7, DHRSX, DHX15, DHX16, DHX30, DHX32, DHX36, DHX40, DHX9, DICER1, DIP2C, DIRAS2, DIRC1, DIXDC1, DKC1, DKK3, DLD, DLG3,
DLG5, DLX1, DLX2, DMGDH, DMKN, DMRT2, DMRTB1, DMTN, DMWD, DMXL2, DNAAF5, DNAH17, DNAH3, DNAH6, DNAI3, DNAJA1, DNAJA3, DNAJB1, DNAJB2, DNAJB6, DNAJB9, DNAJC2, DNAJC25, DNAJC4, DNAJC6,
DNASE1, DNER, DNM1, DNM1L, DNM3, DNMBP, DNMT1, DNTTIP1, DNTTIP2, DOCK11, DOCK3, DOCK4, DOCK7, DOCK9, DOHH, DOK1, DOK5, DONSON, DPF1, DPH1, DPM1, DPP10, DPP7, DPP9, DPY19L4,
DPY30, DPYSL2, DPYSL3, DR1, DRAM2, DRAP1, DRC1, DRC2, DRC4, DRG1, DRG2, DROSHA, DSCR4, DSEL, DST, DSTN, DTD2, DTNBP1, DTX4, DUOX2, DUS2, DUSP1, DUSP14, DUSP22, DUSP26,
DUSP3, DUSP7, DUSP8, DUT, DVL1, DXO, DYDC1, DYDC2, DYNC1H1, DYNC1I1, DYNC1I2, DYNC1LI1, DYNC1LI2, DYNC2I1, DYNC2I2, DYNLL1, DYNLRB1, DYNLT1, DYNLT2, DYNLT3, DYRK1A, DYRK2, DYSF, DZIP1, E7EQL1,
EAF1, EAPP, EBAG9, EBP, ECE1, ECH1, ECHS1, ECPAS, ECSIT, EDF1, EDIL3, EDRF1, EEF1A2, EEF1B2, EEF1D, EEF2, EEIG1, EFCAB13, EFCAB14, EFHD2, EFNA1, EFNB2, EFNB3, EFR3A, EFS,
EFTUD2, EGFL8, EGFLAM, EGR4, EHBP1, EHD4, EI24, EIF1, EIF1AX, EIF1B, EIF2AK1, EIF2AK2, EIF2AK3, EIF2AK4, EIF2B1, EIF2B2, EIF2B5, EIF2S1, EIF2S2, EIF3A, EIF3B, EIF3CL, EIF3D, EIF3E, EIF3F,
EIF3G, EIF3H, EIF3I, EIF3K, EIF3L, EIF3M, EIF4A1, EIF4A2, EIF4A3, EIF4B, EIF4E2, EIF4EBP1, EIF4G1, EIF4G2, EIF4G3, EIF4H, EIF5, EIF5A, EIF6, ELAVL3, ELAVL4, ELMO1, ELMOD1, ELMOD2, ELMOD3,
ELOB, ELOC, ELOF1, ELOVL4, ELOVL5, ELP1, ELP3, EMC2, EMC7, EME2, EML1, EML4, EML6, ENAH, ENC1, ENO1, ENO2, ENOPH1, ENOX1, ENSA, ENTPD4, ENTREP2, ENTREP3, ENY2, EOMES,
EP300, EP400, EPAS1, EPB41L1, EPB41L2, EPB41L3, EPB41L5, EPCAM, EPHA3, EPHA4, EPHB3, EPHB4, EPHX1, EPM2AIP1, EPRS1, EPS15, EPS8, ERAP1, ERBB4, ERC2, ERCC1, ERF, ERGIC1, ERGIC3, ERH,
ERI1, ERLEC1, ERP29, ERP44, ERV3-1, ESCO2, ESD, ESPN, ESRRA, ESYT2, ETF1, ETFA, ETFB, ETFRF1, ETV3, ETV7, EVA1A, EVL, EVPL, EWSR1, EXD2, EXOC1, EXOC3, EXOC3L2, EXOC4,
EXOC7, EXOSC3, EXOSC7, EZH1, EZR, F3, F8A1, F8A2, FAAP20, FABP5, FABP7, FADS1, FADS2, FAF2, FAH, FAHD2B, FAM107A, FAM107B, FAM111B, FAM120A, FAM131A, FAM131B, FAM133A, FAM13B, FAM153B,
FAM156A, FAM162B, FAM168A, FAM171A1, FAM174A, FAM174C, FAM184A, FAM193B, FAM20B, FAM216A, FAM219A, FAM220A, FAM222B, FAM229B, FAM234B, FAM32A, FAM3C, FAM3D, FAM43B, FAM50A, FAM53B, FAM53C, FAM81B, FAM89B, FAM8A1,
FANCL, FANK1, FARP1, FARSB, FASN, FASTKD1, FAT1, FAT4, FAU, FBH1, FBL, FBRS, FBXL12, FBXL2, FBXL3, FBXL5, FBXL7, FBXO16, FBXO21, FBXO3, FBXO34, FBXO41, FBXO7, FBXO8, FBXO9,
FBXW11, FBXW2, FBXW7, FBXW8, FBXW9, FCGRT, FCHSD2, FDFT1, FDPS, FDX1, FEM1B, FEM1C, FERD3L, FERMT2, FEZ1, FEZ2, FGD1, FGF13, FGF9, FGFR1, FGFR3, FHIT, FHL1, FHOD3, FIBP,
FIG4, FJX1, FKBP15, FKBP1A, FKBP1B, FKBP1C, FKBP2, FKBP3, FKBP4, FKBP8, FLII, FLJ22184, FLNA, FLNB, FLOT2, FLRT2, FLYWCH2, FMN1, FMNL2, FMOD, FMR1, FN1, FNBP1, FNBP1L, FNBP4,
FNDC3A, FNTA, FOLR2, FOS, FOXA3, FOXG1, FOXH1, FOXJ1, FOXJ2, FOXJ3, FOXN3, FOXO1, FOXO4, FOXP1, FPGS, FRA10AC1, FRG1, FRMD5, FRY, FSCB, FSCN1, FSD1L, FSTL1, FSTL5, FTH1,
FTO, FTSJ1, FUBP1, FUBP3, FUNDC1, FURIN, FUS, FUT3, FUT7, FUT8, FUT9, FUZ, FXR1, FXR2, FXYD3, FXYD6, FXYD7, FYB1, FYN, FYRD1, G3BP1, G3BP2, G6PC3, GAB2, GAB3,
GAB4, GABARAP, GABARAPL2, GABARAPL3, GABBR1, GABBR2, GABPB2, GABRA2, GABRA5, GABRR2, GAD1, GADD45A, GADD45B, GADD45GIP1, GAK, GALNT11, GALNT2, GALNTL5, GALNTL6, GANAB, GANC, GAP43, GAPVD1, GAREM2, GARS1,
GAS1, GAS2, GAS2L1, GAS7, GATAD2B, GATD3, GATM, GBA2, GBP4, GCC2, GCN1, GCOM1, GCSH, GDAP1L1, GDE1, GDF11, GDI1, GDI2, GDPD1, GDPD2, GDPD5, GEMIN5, GET1, GET3, GET4,
GFAP, GFER, GFOD1, GGA1, GGACT, GGCT, GGNBP2, GGPS1, GH2, GHITM, GIGYF2, GIMAP7, GINM1, GINS2, GIPC1, GIT1, GJA1, GKAP1, GLDN, GLG1, GLI3, GLMP, GLO1, GLOD4, GLP1R,
GLRX, GLRX2, GLRX5, GLS, GLS2, GLT1D1, GLT8D1, GLUD2, GLUL, GMFB, GMPS, GNA14, GNAI1, GNAI2, GNAI3, GNAL, GNAO1, GNAQ, GNAS, GNAZ, GNB1, GNE, GNG2, GNG3, GNG4,
GNG5, GNG5B, GNL1, GNL2, GNL3, GNPAT, GNPDA1, GNPTAB, GNPTG, GOLGA3, GOLGA5, GOLGA7, GOLGA7B, GOLM1, GOLM2, GOLPH3, GON7, GORASP2, GOT1, GOT2, GP1BB, GPAT4, GPBP1, GPC1, GPC5,
GPD1L, GPI, GPM6A, GPM6B, GPN1, GPR107, GPR153, GPR27, GPRASP1, GPS1, GPSM1, GPX1, GPX3, GPX4, GRAMD2A, GRB10, GRB2, GRB7, GRHPR, GRIA1, GRIA2, GRIK2, GRINA, GRIPAP1, GRK6,
GRM1, GRM3, GRM4, GRM5, GRN, GRP, GRPEL2, GRTP1, GSE1, GSK3A, GSPT2, GSS, GSTA4, GSTK1, GSTM3, GSTO1, GSTP1, GSTZ1, GTF2A2, GTF2E2, GTF2F1, GTF2F2, GTF2H5, GTF2I, GTF3C1,
GTF3C2, GTF3C4, GTPBP4, GTSF1L, GUCA2A, GUCY1A1, GUCY1B1, GUK1, GULP1, GUSB, GYPC, H1-0, H1-10, H1-8, H2AC21, H2AC25, H2AX, H2AZ1, H2AZ2, H2BC21, H2BC26, H2BW2, H3-3A, H3-3B, H3-5,
H3BLX2, H4C9, HACD2, HADH, HADHA, HADHB, HAGH, HAGHL, HAT1, HAX1, HCFC1, HCFC1R1, HCLS1, HDAC1, HDAC2, HDAC3, HDAC6, HDAC7, HDAC8, HDDC2, HDGFL1, HDGFL3, HDHD5, HDLBP, HEATR5A,
HEATR5B, HEBP2, HECA, HECTD1, HECTD4, HELQ, HEMGN, HERC1, HERC2, HERC4, HERPUD1, HES1, HEXB, HEY1, HGS, HGSNAT, HIC2, HIF1A, HIGD1A, HILPDA, HINT1, HIP1R, HIPK1, HIVEP2, HK1,
HLA-DMB, HLA-F, HLCS, HLTF, HMG20A, HMGA1, HMGB2, HMGCR, HMGCS1, HMGN1, HMGN3, HMGN4, HMOX2, HMX1, HMX3, HNRNPA0, HNRNPA1, HNRNPA2B1, HNRNPA3, HNRNPAB, HNRNPC, HNRNPD, HNRNPDL, HNRNPF, HNRNPH1,
HNRNPH2, HNRNPH3, HNRNPK, HNRNPL, HNRNPM, HNRNPR, HNRNPU, HNRNPUL1, HNRNPUL2, HOMER1, HOPX, HORMAD1, HOXC13, HOXC8, HP1BP3, HPCAL1, HPCAL4, HPF1, HPRT1, HPS6, HRAS, HRNR, HS3ST2, HS6ST2, HSBP1,
HSD17B11, HSD17B12, HSD17B4, HSF2, HSF4, HSP90AA1, HSP90AB1, HSP90B1, HSPA12B, HSPA13, HSPA1A, HSPA1B, HSPA2, HSPA5, HSPA8, HSPA9, HSPB1, HSPB6, HSPBP1, HSPD1, HSPE1, HSPH1, HTATSF1, HTR6, HTRA1,
HTT, HUWE1, HYOU1, I3L0H9, IARS1, IARS2, ICAM1, ICE1, ID1, ID2, ID4, IDH1, IDH2, IDH3B, IDS, IER2, IER3IP1, IER5, IFFO1, IFI30, IFI35, IFI6, IFNGR1, IFNGR2, IFNK,
IFRD1, IFT57, IFT80, IFT81, IGBP1, IGFBP2, IGFBP3, IGFBP4, IGFBP5, IGFBP7, IGSF21, IGSF3, IGSF5, IGSF9, IK, IKZF1, IL17RA, IL17RE, IL18BP, IL22RA2, IL6ST, ILF3, ILK, IMMP2L, IMMT,
IMP3, IMP4, IMPA1, IMPDH1, INA, INF2, INO80B, INO80D, INPP1, INPP4A, INPP5A, INPP5E, INPP5F, INSIG1, INSM1, INSM2, INSR, INTS10, INTS3, IP6K1, IP6K2, IPO13, IPO4, IPO5, IPO7,
IPO9, IQCC, IQCJ, IQGAP3, IQSEC1, IQSEC2, IRAK1, IRAK1BP1, IRF2BP1, IRF2BPL, IRF3, IRGQ, IRS2, IRX3, ISCA1, ISCU, ISG15, ISL2, ISOC1, ISY1, ISYNA1, ITFG1, ITGA5, ITGA7, ITGA9,
ITGAE, ITGAL, ITGAV, ITGB1, ITGB1BP1, ITIH2, ITIH5, ITM2A, ITM2B, ITM2C, ITPA, ITPK1, ITPRID2, ITPRIP, IVNS1ABP, IWS1, JADE1, JAG2, JAK1, JAM2, JCAD, JMJD1C, JMJD6, JOSD1, JPT1,
JSRP1, JTB, JUNB, JUND, JUP, KANSL1L, KARS1, KAT2A, KAT6A, KAT6B, KAT8, KATNIP, KAZN, KBTBD11, KBTBD2, KCMF1, KCNA6, KCNAB2, KCNF1, KCNG4, KCNH3, KCNH6, KCNN4, KCNQ2, KCNS1,
KCNT2, KCTD1, KCTD12, KCTD13, KCTD2, KCTD3, KCTD7, KDELR2, KDM1B, KDM2A, KDM3A, KDM3B, KDM4A, KDM4B, KDM5B, KDM5C, KEAP1, KGD4, KHDC4, KHDRBS1, KHDRBS2, KHDRBS3, KHSRP, KIAA0232, KIAA0319,
KIAA0319L, KIAA0513, KIAA0930, KIAA1143, KIAA1191, KIAA1586, KIAA1958, KIDINS220, KIF13A, KIF1B, KIF1C, KIF21A, KIF21B, KIF23, KIF27, KIF2A, KIF3A, KIF3B, KIF3C, KIF5B, KIF5C, KIFAP3, KIFBP, KIFC2, KIFC3,
KIRREL2, KIT, KLC1, KLF10, KLF14, KLF16, KLF2, KLF7, KLHDC10, KLHDC2, KLHDC3, KLHL2, KLHL23, KLHL38, KLHL9, KLK1, KLK9, KMT2A, KMT2E, KMT5B, KMT5C, KPNA2, KPNA3, KPNA6, KPNB1,
KRAS, KRT10, KRTAP3-2, KRTAP4-2, KTN1, L1CAM, LACTB, LAMA1, LAMA5, LAMB4, LAMC2, LAMP1, LAMTOR1, LAMTOR3, LAMTOR5, LANCL1, LAP3, LAPTM4A, LAPTM4B, LAPTM5, LARP1, LARP1B, LARP4, LARP6, LARP7,
LARS1, LAS1L, LASP1, LBR, LBX2, LCLAT1, LCMT1, LCN2, LCN8, LDB2, LDHA, LDLRAD4, LDOC1, LEMD2, LEMD3, LENG1, LENG8, LETMD1, LGALS1, LGALS3, LGALS8, LGI1, LHFPL2, LHFPL6, LHX2,
LHX6, LHX8, LIF, LILRA4, LIMCH1, LIME1, LIMS1, LIMS2, LIMS4, LIN28B, LIN54, LIN7C, LIPA, LIPE, LIPI, LIPJ, LIPM, LITAF, LMAN1L, LMAN2L, LMBR1L, LMBRD1, LMNA, LMNTD1, LMO2,
LMO3, LMO4, LMOD3, LMTK1, LMTK3, LOC101060037, LONP1, LONP2, LOXL3, LPCAT4, LPIN2, LPL, LRCH4, LRFN4, LRFN5, LRIG1, LRP1, LRP10, LRP11, LRP3, LRP8, LRPAP1, LRPPRC, LRR1, LRRC39,
LRRC40, LRRC47, LRRC49, LRRC4C, LRRC58, LRRC59, LRRC61, LRRC7, LRRC8A, LRRC8D, LRRCC1, LRRFIP1, LRRIQ1, LRRIQ3, LRRK2, LRRN3, LRRTM1, LRRTM2, LRSAM1, LSAMP, LSG1, LSM1, LSM12, LSM3, LSM4,
LSM5, LSM6, LSM7, LSMEM2, LSP1, LSS, LTA4H, LTAP1, LTBR, LUC7L2, LUC7L3, LUZP1, LVRN, LY6H, LYPLA1, LYRM1, LYSMD1, LYSMD4, LZIC, LZTR1, LZTS3, MAB21L4, MACF1, MACROD1, MACROH2A1,
MACROH2A2, MADD, MAEA, MAF, MAFB, MAGED1, MAGED2, MAGEF1, MAGEH1, MAGI2, MAGI3, MAN1A2, MAN2A2, MAN2B2, MANF, MAP10, MAP1A, MAP1B, MAP1LC3B, MAP1LC3B2, MAP1S, MAP2K1, MAP2K2, MAP2K3, MAP2K4,
MAP2K5, MAP3K12, MAP4, MAP4K3, MAP4K4, MAP7D1, MAPK1IP1L, MAPK6, MAPK8IP1, MAPK8IP2, MAPK8IP3, MAPK9, MAPKAPK2, MAPKAPK3, MAPKBP1, MAPRE1, MAPRE2, MAPRE3, MAPT, MARCHF4, MARCHF6, MARCKS, MARF1, MARK1, MARK3,
MARK4, MARS1, MARVELD3, MAST1, MAST2, MAT2A, MAT2B, MATCAP2, MATR3, MAX, MBD1, MBD3, MBD4, MBNL2, MBOAT2, MBOAT7, MBTPS1, MCAM, MCC, MCCC1, MCCD1, MCF2L, MCFD2, MCL1, MCM6,
MCM7, MCTP1, MCTS1, MCUB, MDH1, MDH2, ME2, ME3, MEA1, MEAF6, MED10, MED13, MED13L, MED15, MED23, MED29, MEF2C, MEGF9, MEIS2, MEPCE, MEST, METAP1, METAP2, METTL14, METTL15,
METTL21A, METTL26, METTL3, METTL5, METTL9, MEX3C, MFAP1, MFF, MFGE8, MFN2, MFRP, MFSD2A, MFSD2B, MGAT1, MGAT4B, MGLL, MGRN1, MGST1, MGST3, MIB1, MICAL2, MICAL3, MICOS13, MICU1, MICU2,
MIDN, MIEN1, MIF, MIIP, MINDY3, MIPOL1, MIR9-1HG, MIS18BP1, MISO1, MISP, MITF, MKNK1, MKNK2, MKRN1, MKRN2, MLC1, MLEC, MLF2, MLH1, MLX, MLXIPL, MMADHC, MMD, MMGT1, MMP19,
MMP24, MMP25, MMS19, MN1, MND1, MNMIP1, MNT, MOAP1, MOB1A, MOB3B, MOB4, MOGAT3, MON1A, MORC2, MORF4L1, MORF4L2, MOSPD3, MPC1, MPC2, MPHOSPH10, MPHOSPH6, MPIG6B, MPP1, MPP3, MPPE1,
MPPED1, MPPED2, MPST, MPV17, MPV17L2, MRAS, MRC2, MRFAP1, MRFAP1L1, MRM2, MROH2B, MRPL11, MRPL12, MRPL14, MRPL18, MRPL2, MRPL20, MRPL23, MRPL24, MRPL28, MRPL3, MRPL33, MRPL35, MRPL40, MRPL41,
MRPL45, MRPL47, MRPL48, MRPL50, MRPL52, MRPL53, MRPL57, MRPL9, MRPS10, MRPS11, MRPS15, MRPS18A, MRPS18B, MRPS23, MRPS25, MRPS26, MRPS27, MRPS33, MRPS34, MRPS35, MRPS5, MRTFB, MSANTD2, MSANTD3-TMEFF1, MSH5

Gene list: Embryonic_brain
